endocytosis: decreased (FM 4-64 dye)
Saccharomyces cerevisiae S288C, Saccharomyces Genome Database phenotype annotations

Parent terms: is a endocytosis: decreased

Genes whose perturbation gives this phenotype (1):
- GCS1 (GTPase-activating protein GCS1): null, classical genetics, reduced temperature (14°C), fluid-phase endocytosis is impaired; transport to the vacuolar membrane is impaired, and accumulates PMID:21562219
